Transcription factor: TIGD2 (tigger transposable element derived 2)
Species: Homo sapiens
Database: ChEA3 tissue library, lung
Content: genes co-expressed with the factor in samples of this tissue

Co-expressed genes (300):
SMG8, EPRS1, IARS1, FAF2, ADAM9, ACLY, SLC25A3, PIGCP1, GALNT7, WASHC5, PHKA1, AJUBA, UBFD1, UBE3C, LRRC59, PSAT1, IARS2, TARS1, TRUB1, SND1, XPOT, OCRL, ACSL3, PTPN11, IMMT,
ALDH18A1, SCRN1, HSPA9, POFUT1, VCP, REXO4, GALNT2, LDAH, TOMM70, POLR2B, GJD3, MRPS35, CBX8, TSSK5P, GCN1, SMYD5, PHF23, FH, CCT7, GFM2, YWHAG, TSR1, MINPP1, NANP, GEMIN5,
NIPSNAP1, LRRC42, CDK8, UCK2, ABCF2, JPT2, ZNF112, NDC1, TMX2P1, PFN2, NCBP1, MRPS27, GARS1, XRCC5, RRS1, NONO, SOX12, MTIF2, MARS1, BCAN, CLTC, DNMT3B, SLC1A5, PKM, CNOT1,
DARS2, ABTB2, ATP2A2, P4HB, SNX7, RCC1L, NMT1, AHCY, MTFR1, ABHD12, TRAF7, UGGT1, DENR, MYOF, DDX31, TWNK, UTP14A, PIK3R2, CCT3, PC, ATRN, TEAD1, PLCD3, RRP1B, AC090094.1,
ME1, ZFP91, SENP3, NUP205, SLC27A4, VPS37D, TFG, PVR, PDCD11, HEATR1, METAP1, ZMYND19, MYPOP, USP5, WDCP, CCT4, RPL6, SOCS4, TRIM37, SF3B3, C1QBP, DVL2, SMARCD1, TRIM16, SLC7A5,
U2AF2, COPB1, FLNB, FAT1, INTS14, DDX54, EARS2, CAD, ZNF146, IER5L, EFTUD2, CDR2L, TCFL5, POLR1A, CKAP5, ETAA1, ATP6V1E2, ZNF300, SHMT2, SUPT16H, LARS2, THAP10, PARS2, ENTR1, CCT2,
SLC7A11, GANAB, MAPK6, ANKRD52, TNPO1, SLC25A13, USP22, RAD23B, MAK16, CENPO, QSOX2, ULBP3, ZNF282, WDHD1, LASP1, PFKP, ZNF286A, DDOST, PAICS, HACD2, SCARB1, AAGAB, EIF5A, HDLBP, SNRPA,
MEGF8, PRC1, SIGMAR1, TSLIG3A, ALYREF, ZCCHC3, UTP25, HCN2, VARS1, FSCN2, DHX33, JADE3, HASPIN, INTS7, SELENOI, AP2A1, TMEM185B, YKT6, TICRR, KRT80, KPNB1, GTF3C1, NLN, SMARCAD1, HSPA4,
SNORC, CARM1, PDIA6, RPE, LRFN4, TXNRD1, GART, RPLP0, VDAC1, RPS6KC1, IDH1, AC011290.5, CENPB, PLK4, CAPRIN1, NLE1, DDB1, RCCD1, SRXN1, EXO1, CEP55, KRT18, KPNA2, AP4E1, SNX12,
URB2, LDHB, AFG3L2, LARP1, PES1, TRIM28, ASPM, SACK1G, ZNF598, TARBP2, FJX1, SEC23A, KIAA0753, CPOX, EPHB2, GNPNAT1, NQO1, NPM3, DEPDC1, SLC4A2, INTS13, PCNX3, TKT, SPATA20, DBNDD1,
SHC1, ZNF777, TSKU, NR2F6, METTL13, PPME1, RACGAP1, IGF2BP1, NOMO1, TEX22, RPS17, ARHGAP11A, SMAD3, CLUH, SAE1, SLC39A14, STIP1, NUP133, NOL6, AIFM1, PYCR1, NCAPG2, TMPO, CCNA2, XPO1,
SLC35F3, COPG2, KCTD17, LONP1, HAVCR1, ORC1, AP1S1, HLTF, DBN1, POLR1B, NPM1, NCAPD2, AEN, SCAF1, RAD18, RAB35, POLR3F, AFAP1, ZW10, AARS1, TSPAN17, FZD2, C1GALT1C1L, HMMR, BTBD8
